Structure: flight muscle
Species: Drosophila melanogaster
Database: Alliance of Genome Resources curated wild-type expression
Description: Muscle involved in the mechanism of flight. The indirect flight muscles are involved in the deformation of the thoracic terga that bear the wings but are not directly attached to the wing, whereas the direct flight muscles are attached directly to the wing and aid in fine control of its movement. These muscles derive from adepithelial cells associated with the wing disc (Sudarsan et al., 2001; Kozopas and Nusse, 2002).
Identifier: FBbt:00058881
Parent terms: is a somatic muscle of mesothorax
Child terms with annotated genes: flight muscle cell (90); flight control muscle (17); indirect flight muscle (80)

Genes expressed here (2):
- Zasp52 (Z band alternatively spliced PDZ-motif protein 52): (adult stage, in situ reporter) PMID:18199432
- Zasp66 (Z band alternatively spliced PDZ-motif protein 66): (adult stage, in situ reporter) PMID:18199432

Further genes annotated to more specific terms (89):
Lnk, up, TpnC41C, dia, cpb, blow, whd, RyR, Act79B, mbc, Coq2, GstS1, Akt, dsx, betaTub60D, Dgk, fln, Actn, Scp1, sns, nrv1, b, sals, zormin, Opa1,
ap, Rbf, Syt12, Cyfip, nrm, Gpdh1, Act88F, VAChT, vg, superdeath, bib, Cbp53E, Zasp67, ewg, CG4239, htl, Vha68-1, tmod, qm, Pglym78, Tpi, DAAM, Tig, Itpr, Klp68D,
bt, Tm1, kirre, TpnC4, Obsc, fru, sls, ste24a, Cf2, Mlc1, Cyt-b5-r, fliI, unc-45, bru1, sing, RhoGAP68F, Bx, Mef2, Pgk, Vha16-1, nerfin-1, Gdap1, TBPH, sd, mib2,
salm, Strn-Mlck, wupA, neur, ebd1, babo, Gapdh1, mbl, Ald1, Rbfox1, bsf, Atpalpha, Mhc, SCAR
